cataract 20 multiple types
Rattus norvegicus, Alliance of Genome Resources disease annotations

A cataract that has material basis in heterozygous mutation in the CRYGS gene on chromosome 3q27.

Identifier: DOID:0110240
Synonyms: CTRCT20
Parent terms: is a autosomal dominant disease; is a cataract
Evidence codes: IEA electronic annotation

Associated genes (1):
- Crygs (crystallin, gamma S): implicated via orthology, IEA based on CRYGS (Hsa), Crygs (Mmu)
